Organism: Arabidopsis thaliana
Source: Gene Ontology annotations
Aspect: molecular function
Evidence codes: IBA biological aspect of ancestor

Genes annotated directly: enables, IBA (5):
- AT1G15940 (Tudor/PWWP/MBT superfamily protein)
- AT1G77600 (ARM repeat superfamily protein)
- AT1G80810 (Tudor/PWWP/MBT superfamily protein)
- AT4G31880 (transcriptional regulator)
- AT5G47690 (binding protein)

GO term: cohesin unloader activity
Facilitating a conformational change to unload a cohesin complex from sister chromatids.
Identifier: GO:0140670
Synonyms: cohesin unloading activity
Parent terms: is a catalytic activity, acting on DNA
